Relations of Homo sapiens LCP2 in MSigDB transcription factor motif sets, through Pathway Commons

LCP2 has its expression controlled by ETS1; FOXA1; FOXA2; FOXC1; FOXF2; FOXJ1; FOXJ2; FOXL1; FOXO1; FOXO3; FOXO4; FOXQ1; GABPA; GABPB2; HAND1; SPI1; STAT5B; YY1.